microRNA set: Neuron Apoptosis
Species: Homo sapiens
Database: miEAA, TAM Function precursor

microRNAs (15):
hsa-mir-124-1, hsa-mir-124-2, hsa-mir-124-3, hsa-mir-23a, hsa-mir-23b, hsa-mir-24-1, hsa-mir-24-2, hsa-mir-27a, hsa-mir-27b, hsa-mir-29a, hsa-mir-29b-1, hsa-mir-29b-2, hsa-mir-29c, hsa-mir-485, hsa-mir-520f
